# Cirrhosis-dystonia-polycythemia-hypermanganesemia syndrome ORPHA:309854

Organism: Homo sapiens
Source: Enrichr library Orphanet Augmented 2021
Set type: genes associated with a disease
Resource: http://www.orphadata.org/

Genes (101):
MTTP, SLC38A3, APOA4, MBL2, TTPA, NR1H4, SULT2A1, TM6SF2, SERPINA7, ETNPPL, CFHR2, ONECUT2, ANKS4B, GC, HPR, MLXIPL, TMEM82, ABCG8, SLC22A10, SLC13A5, TM4SF5, SLC2A2, SLC17A4, APOB, G6PC1,
SMLR1, MPPED1, RGN, PLPPR1, F13B, AFM, MTND4P20, CYP2C19, NAT2, TRIM15, UGT2A3, SLC17A2, DDC, SLC39A5, ALB, APOA5, SLC22A7, OTC, PRAP1, FABP1, C8B, FGA, F2, PAQR9, CTXND1,
NR0B2, APOA1, A1CF, ABCG5, RELN, C3orf85, PCSK6, AGXT, PHYHIPL, TLCD4, KNG1, CHRNA4, CPN1, SERPINA4, C2orf72, MOGAT2, PON1, C8A, TTR, F11, FTCD, ADH4, CYP3A4, UGT2B10, PKLR,
PAH, SLC6A1, FGL1, BAAT, CPB2, UGT2B4, SOWAHA, CYP2C9, NPC1L1, AHSG, GJB1, PCK1, CHDH, ALDOB, SLC30A10, ATP2B2, PLA2G12B, APOC3, CREB3L3, DAO, CYP3A7, APOH, ANGPTL3, PROX1, HNF4A,
TF
